holoprosencephaly 5
Mus musculus, Alliance of Genome Resources disease annotations

A holoprosencephaly that has material basis in heterozygous mutation in the ZIC2 gene on chromosome 13q32.

Identifier: DOID:0110878
Synonyms: HPE5; ZIC2-RELATED CONDITION
Parent terms: is a autosomal dominant disease; is a holoprosencephaly
Evidence codes: IEA electronic annotation; TAS traceable author statement

Associated genes (1):
- Zic2 (zinc finger protein of the cerebellum 2): implicated, TAS (Zic2<tm1Jaru>) PMID:10677508; TAS (Zic2<Ku>) PMID:18617531; TAS (Zic2<Ku>) PMID:27466203 | implicated via orthology, IEA based on ZIC2 (Hsa)
